Organism: Homo sapiens
Source: Harmonizome dataset HMDB Metabolites of Enzymes
Set type: metabolite
Association: protein-metabolite associations by manual literature curation
Measurement: association by literature curation

Genes (39):
- B3GALT5 (beta-1,3-galactosyltransferase 5)
- B3GNT5 (UDP-GlcNAc:betaGal beta-1,3-N-acetylglucosaminyltransferase 5)
- CD1A (CD1a molecule)
- CD1B (CD1b molecule)
- CD1C (CD1c molecule)
- CD1D (CD1d molecule)
- CD1E (CD1e molecule)
- CPTP (ceramide-1-phosphate transfer protein)
- GBA2 (glucosylceramidase beta 2)
- GBGT1 (globoside alpha-1,3-N-acetylgalactosaminyltransferase 1 (FORS blood group))
- GLTP (glycolipid transfer protein)
- GLTPD2 (glycolipid transfer protein domain containing 2)
- GM2A (ganglioside GM2 activator)
- GPAA1 (glycosylphosphatidylinositol anchor attachment 1)
- LBP (lipopolysaccharide binding protein)
- NPC2 (NPC intracellular cholesterol transporter 2)
- PIGA (phosphatidylinositol glycan anchor biosynthesis class A)
- PIGB (phosphatidylinositol glycan anchor biosynthesis class B)
- PIGC (phosphatidylinositol glycan anchor biosynthesis class C)
- PIGF (phosphatidylinositol glycan anchor biosynthesis class F)
- PIGG (phosphatidylinositol glycan anchor biosynthesis class G (EMM blood group))
- PIGH (phosphatidylinositol glycan anchor biosynthesis class H)
- PIGK (phosphatidylinositol glycan anchor biosynthesis class K)
- PIGL (phosphatidylinositol glycan anchor biosynthesis class L)
- PIGM (phosphatidylinositol glycan anchor biosynthesis class M)
- PIGN (phosphatidylinositol glycan anchor biosynthesis class N)
- PIGO (phosphatidylinositol glycan anchor biosynthesis class O)
- PIGP (phosphatidylinositol glycan anchor biosynthesis class P)
- PIGQ (phosphatidylinositol glycan anchor biosynthesis class Q)
- PIGS (phosphatidylinositol glycan anchor biosynthesis class S)
- PIGT (phosphatidylinositol glycan anchor biosynthesis class T)
- PIGU (phosphatidylinositol glycan anchor biosynthesis class U)
- PIGV (phosphatidylinositol glycan anchor biosynthesis class V)
- PIGW (phosphatidylinositol glycan anchor biosynthesis class W)
- PIGX (phosphatidylinositol glycan anchor biosynthesis class X)
- PIGY (phosphatidylinositol glycan anchor biosynthesis class Y)
- PIGZ (phosphatidylinositol glycan anchor biosynthesis class Z (Gwada blood group))
- PLEKHA8 (pleckstrin homology domain containing A8)
- PLEKHA8P1 (pleckstrin homology domain containing A8 pseudogene 1)

Set: Ganglioside GT2 (d18:0/26:1(17Z))
Link: http://www.hmdb.ca/metabolites/HMDB12036
